HP_ABNORMAL_JUDGMENT
Homo sapiens, MSigDB 2026.2.Hs, Human Phenotype Ontology

Abnormal judgment. Beliefs that deviate from what is considered rational or within the range of normal human judgment and belief formation. []

Exact source: HP:5200401

Members (547):
ABCC9, ACSL4, ADCY5, ADGRV1, ADNP, AGO1, AHDC1, AIP, ALAD, ALDH4A1, ALDH5A1, ALG14, ANG, ANXA11, AP1G1, APC2, APOL2, AR, ARHGEF15, ARID2, ARL6, ARSA, ARSG, ARVCF, ASCC3,
ASH1L, ATM, ATP1A3, ATP7B, ATRX, ATXN2, BAZ1B, BBIP1, BBS1, BBS10, BBS12, BBS2, BBS4, BBS5, BBS7, BBS9, BCL11B, BMPR1A, BPTF, BRAF, BRCA2, BRD4, BUD23, C1R, C1S,
C9orf72, CABP4, CACHD1, CACNA1A, CACNA1H, CAPRIN1, CASR, CBS, CCND1, CCNF, CDC42BPB, CDH2, CDH23, CDKL5, CDKN2A, CDON, CEACAM3, CEACAM6, CEP19, CEP290, CEP78, CFAP410, CFAP418, CFTR, CHCHD10,
CHD7, CHD8, CHEK2, CHI3L1, CHMP2B, CHRNA2, CHRNA4, CHRNB2, CIC, CIZ1, CLCA4, CLCN3, CLCN4, CLIP2, CLN3, CLRN1, CLTRN, CMPK2, COL7A1, COMT, COQ2, CPA6, CPOX, CREBBP, CRH,
CRIPTO, CSF1R, CST3, CTCF, CTNNB1, CTSH, CYP27A1, DAO, DAOA, DCTN1, DCTN4, DDB1, DENND5A, DEPDC5, DISP1, DLAT, DLL1, DLST, DNAJC30, DNAJC6, DNMT3A, DPH1, DPH2, DRD2, DRD3,
DUSP6, DYRK1A, EBF3, EDNRA, EFHC1, EHMT1, EIF2AK1, EIF2B1, EIF4H, ELN, EMC10, EMX2, EP300, EPAS1, EPCAM, ERBB4, ESPN, FA2H, FAM177A1, FDXR, FEM1B, FGF13, FGF17, FGF8, FGFR1,
FH, FIG4, FKBP6, FLT4, FMO3, FMR1, FOXH1, FOXP1, FRMD5, FRYL, FTSJ1, FUS, FXN, GABBR2, GABRA1, GABRB3, GABRD, GABRG2, GALT, GAS1, GBA1, GCH1, GCLC, GLA, GLE1,
GLI2, GLT8D1, GM2A, GNA11, GNAS, GNB1, GNRH1, GNRHR, GP1BB, GPR101, GRIK2, GRIN2A, GRN, GSTM3, GTF2I, GTF2IRD1, GTF2IRD2, GUK1, H1-4, HARS1, HCN1, HCRT, HDAC8, HECTD4, HEXB,
HFE, HIRA, HIVEP2, HLA-DQA1, HLA-DQB1, HLA-DRB1, HMBS, HMOX1, HNRNPA1, HNRNPH2, HS6ST1, HSPG2, HTR2A, HTRA1, HTRA2, HTT, IFNG, IFT172, IFT27, IFT74, IGF1R, IMPDH2, JAM2, JMJD1C, JPH3,
JRK, KANSL1, KCNN2, KCNN4, KCNT1, KCTD17, KDM6B, KIF1B, KISS1, KISS1R, KMT2A, KMT2B, KMT2E, KPTN, KRAS, LAMB1, LAMP2, LARP7, LGI3, LIMK1, LRP12, LRRC7, LRRK2, LSM7, LZTFL1,
MAMLD1, MAN2B1, MAPK1, MAPT, MARK2, MATR3, MAU2, MAX, MBD5, MDH2, MECP2, MED12L, MED16, MEFV, MEN1, METTL27, MIF, MIR17HG, MKKS, MKS1, MLH1, MLXIPL, MMP1, MOG, MSH2,
MSH6, MSL2, MSTO1, MT-CO1, MT-CO2, MT-CO3, MT-ND1, MT-ND4, MT-ND5, MT-ND6, MT-TF, MT-TH, MT-TL1, MT-TQ, MT-TS1, MT-TS2, MT-TW, MTHFR, MUTYH, MYO7A, MYORG, MYT1L, NAA60, NAGS, NAV3,
NAXE, NCF1, NDC1, NDP, NEFH, NEK1, NEXMIF, NF1, NFASC, NFIB, NFIX, NHLH2, NIPBL, NKX2-1, NODAL, NONO, NOTCH3, NPAT, NPHP1, NR3C1, NR4A2, NSD1, NSD2, NSMF, NTNG1,
OCRL, OPTN, OTC, P2RY11, PAH, PAK3, PARK7, PCDH15, PCDH19, PDE10A, PDE11A, PDGFB, PDGFRB, PDZD7, PFN1, PHF21A, PHIP, PIK3CA, PINK1, PLA2G6, PLCH1, PMS1, PMS2, PODXL, POGZ,
POLD1, POLE, POLG, POLG2, PPFIA3, PPM1D, PPOX, PPP1CB, PPP2R2B, PPP2R5C, PQBP1, PRKAR1A, PRKAR1B, PRKN, PRNP, PROK2, PROKR2, PRPH, PRR12, PRRT2, PSAP, PSEN1, PSMD12, PTBP1, PTCH1,
PTPA, PTRHD1, PURA, RAB32, RAB3A, RAD21, RAI1, RET, RFC2, RFX7, RIMS2, RLIM, RNF125, RNU4-2, RNU5B-1, RPS20, RPS6KC1, RREB1, RRM2B, RRP12, RTN4R, SATB2, SCAPER, SCLT1, SCN1A,
SCN1B, SCN2A, SCN9A, SDCCAG8, SDHA, SDHAF2, SDHB, SDHC, SDHD, SEC24C, SEMA4A, SERPINA1, SETBP1, SETD1A, SETD1B, SETD2, SGCE, SGSM3, SHH, SHQ1, SIN3A, SIX3, SLC11A1, SLC13A1, SLC20A2,
SLC25A11, SLC25A13, SLC25A4, SLC26A9, SLC2A3, SLC32A1, SLC35C1, SLC45A1, SLC4A10, SLC6A14, SLC6A19, SLC6A4, SLC7A6OS, SLC9A3, SLITRK2, SMC1A, SMC3, SMC5, SNCA, SNCB, SNRPN, SOD1, SOX5, SPART, SPECC1L,
SPRY4, SPTBN1, SQSTM1, SRCAP, SRPX2, SRRM2, STAG2, STEEP1, STIL, STUB1, STX16, STX1A, STX1B, SYN2, SYNJ1, SYT1, TAC3, TACR3, TAF1, TAF15, TAFAZZIN, TANC2, TARDBP, TBCB, TBK1,
TBL2, TBP, TBX1, TCF12, TCF20, TERT, TET3, TGFB1, TGFBR2, TGIF1, THOC2, THRB, TLK2, TLR7, TM2D3, TMCO1, TMEM106B, TMEM127, TMEM147, TMEM270, TNFSF4, TOR1A, TP53, TRANK1, TREM2,
TREX1, TRIM32, TRIP12, TSC1, TSC2, TTC19, TTC8, TTR, TWNK, TYROBP, UBAP2L, UBQLN2, UBR5, UCHL1, UFD1, UGGT1, UNC13A, UQCRC1, USH1C, USH1G, USH2A, USP48, USP8, VAPB, VCP,
VHL, VPS13A, VPS13C, VPS37D, WAC, WARS2, WDPCP, WDR11, WDR45, WFS1, WHRN, XK, XPR1, YWHAG, YWHAZ, YY1, ZBTB20, ZFX, ZIC2, ZNF365, ZNRF3, ZRSR2
